# myoclonic dystonia 26

Organism: Drosophila melanogaster
Source: Alliance of Genome Resources disease annotations
Evidence codes: IEA electronic annotation

A myoclonic dystonia characterized by onset of myoclonic jerks affecting the upper limbs, progressing to dystonia with predominant involvement of the craniocervical regions, and has material basis in autosomal dominant inheritance of heterozygous mutation in the KCTD17 gene on chromosome 22q12.

Associated genes (1):
- inc (insomniac): implicated via orthology, IEA based on KCTD17 (Hsa)

Identifier: DOID:0090036
Synonyms: DYT26
Parent terms: is a autosomal dominant disease; is a myoclonic dystonia
